microRNA set: positive regulation of cytokine production involved in immune response (GO:0002720)
Species: Mus musculus
Database: miEAA, GO Annotations indirect mature

microRNAs (11):
mmu-miR-495-3p, mmu-let-7b-5p, mmu-miR-541-5p, mmu-miR-24-3p, mmu-miR-466q, mmu-miR-146a-5p, mmu-miR-1192, mmu-miR-26a-5p, mmu-miR-7a-5p, mmu-miR-329-3p, mmu-miR-362-3p
